GO term: Shu complex
Species: Candidozyma auris
Database: Gene Ontology annotations
Description: A protein complex involved in error-free DNA post-replication repair (PRR). In Saccharomyces cerevisiae the complex contains Csm2p, Psy3p, Shu1p, and Shu2p.
Identifier: GO:0097196
Parent terms: is a protein-containing complex
Aspect: cellular component
Evidence codes: IEA electronic annotation

Genes annotated directly (1):
- B9J08_003145: part of, IEA
